Transcription factor: MEF2A (myocyte enhancer factor 2A)
Species: Homo sapiens
Database: TransmiR v3, ChIP-seq

Level 1: binding at a predicted promoter (85):
hsa-mir-4802, hsa-mir-4537, hsa-mir-4782, hsa-mir-8072, hsa-mir-4793, hsa-mir-23a, hsa-mir-125b-1, hsa-mir-4672, hsa-mir-3975, hsa-mir-200c, hsa-mir-1204, hsa-mir-12136, hsa-mir-5191, hsa-mir-422a, hsa-mir-3648-2, hsa-mir-4492, hsa-mir-3183, hsa-mir-146a, hsa-mir-4457, hsa-mir-4439, hsa-mir-141, hsa-mir-1234, hsa-mir-661, hsa-mir-7-3, hsa-mir-3159,
hsa-mir-6132, hsa-mir-1302-10, hsa-mir-4280, hsa-mir-5196, hsa-mir-1284, hsa-mir-1231, hsa-mir-6077, hsa-mir-648, hsa-mir-4518, hsa-mir-584, hsa-mir-7845, hsa-mir-6853, hsa-mir-3675, hsa-mir-711, hsa-mir-5787, hsa-mir-4265, hsa-mir-3919, hsa-mir-10396a, hsa-mir-4324, hsa-mir-4437, hsa-mir-548u, hsa-mir-1206, hsa-mir-4736, hsa-mir-4493, hsa-mir-3926-1,
hsa-mir-6719, hsa-mir-4507, hsa-mir-3650, hsa-mir-4257, hsa-mir-3142, hsa-mir-4645, hsa-mir-1207, hsa-mir-1537, hsa-mir-3125, hsa-mir-4511, hsa-mir-3190, hsa-mir-3679, hsa-mir-4640, hsa-mir-4539, hsa-mir-3605, hsa-mir-1260b, hsa-mir-3927, hsa-mir-4746, hsa-mir-492, hsa-mir-4513, hsa-mir-3198-2, hsa-mir-320b-2, hsa-mir-4453, hsa-mir-486-1, hsa-mir-5087,
hsa-mir-4538, hsa-mir-10526, hsa-mir-3668, hsa-mir-4425, hsa-mir-24-2, hsa-mir-4761, hsa-mir-3124, hsa-mir-1205, hsa-mir-27a, hsa-mir-548h-2

Level 2: binding at a promoter supported by high-throughput data (24):
- hsa-let-7a-2
- hsa-mir-100
- hsa-mir-1278
- hsa-mir-129-1
- hsa-mir-1914
- hsa-mir-2355
- hsa-mir-3134
- hsa-mir-4485
- hsa-mir-4506
- hsa-mir-4748
- hsa-mir-5702
- hsa-mir-638
- hsa-mir-647
- hsa-mir-6776
- hsa-mir-6793
- hsa-mir-6827
- hsa-mir-6835
- hsa-mir-6849
- hsa-mir-6859-3
- hsa-mir-6878
- hsa-mir-7847
- hsa-mir-7855
- hsa-mir-937
- hsa-mir-939
